Champsocephalus gunnari: curated Gene Ontology annotations
Source: UniProt-GOA
Evidence codes: ISS sequence or structural similarity

L-lactate dehydrogenase (NAD+) activity (molecular function, GO:0004459)
- ldha (L-lactate dehydrogenase A chain): enables, ISS
